Osteitis Deformans
Homo sapiens, Harmonizome dataset CTD Gene-Disease Associations

A bone formation disease that has_material_basis_in hyperactive osteoclast which results_in abnormal osteoblast bone formation located_in skull, located_in pelvis, located_in vertebral column, located_in set of limbs. (Human Disease Ontology, DOID_5408)

Link: http://ctdbase.org/detail.go?type=disease&acc=MESH:D010001
Set type: disease
Association: gene-disease associations by manual literature curation
Measurement: association by literature curation

Genes (10):
- OPTN (optineurin)
- CSF1 (colony stimulating factor 1)
- NUP205 (nucleoporin 205)
- SQSTM1 (sequestosome 1)
- PML (PML nuclear body scaffold)
- PDB1
- PDB4 (Paget disease of bone 4)
- DCSTAMP (dendrocyte expressed seven transmembrane protein)
- RIN3 (Ras and Rab interactor 3)
- TNFRSF11A (TNF receptor superfamily member 11a)
